# abnormal mitotic cell cycle arrest with unreplicated DNA

Organism: Schizosaccharomyces pombe
Source: PomBase single-locus phenotype annotations

A cellular process phenotype in which progression through the mitotic cell cycle is arrested before cells have replicated genomic DNA, under conditions where arrest does not normally occur.

Genes whose perturbation gives this phenotype (29):
- tor2 (TORC1 serine/threonine protein kinase Tor2): tor2-51 (unknown, Not assayed or wild type, Flow cytometry data) PMID:20634885; tor2+ (wild_type, Knockdown, Flow cytometry data) PMID:17179073; tor2+ (wild_type, Knockdown, Flow cytometry data) PMID:17261596; 3 more
- mcl1 (DNA polymerase alpha accessory factor Mcl1): mcl1+ (wild_type, Overexpression, Flow cytometry data) PMID:12455694
- cdc18 (MCM loader): cdc18delta (deletion, Flow cytometry data) PMID:10388806; cdc18delta (deletion, Flow cytometry data) PMID:7916658; cdc18delta (deletion, Flow cytometry data) PMID:10101168; 2 more
- cdt1 (DNA replication licensing factor Cdt1): cdt1delta (deletion, Flow cytometry data) PMID:8313888
- cdc2 (cyclin-dependent protein kinase Cdk1/Cdc2): cdc2-DL5 (amino_acid_mutation, Overexpression, Flow cytometry data) PMID:2038306
- pol1 (DNA-directed DNA polymerase alpha catalytic subunit POL1): pol1delta (deletion, Flow cytometry data) PMID:9693370
- res1 (MBF transcription factor complex subunit Res1): res1delta398 (partial_amino_acid_deletion, Overexpression, Flow cytometry data) PMID:7739540; res1delta448 (partial_amino_acid_deletion, Overexpression, Flow cytometry data) PMID:7739540; res1- (unknown, Not assayed or wild type, Flow cytometry data) PMID:1464317
- dpb2 (DNA polymerase epsilon catalytic subunit B Dpb2): dpb2-AID (fusion_or_chimera, Knockdown, Flow cytometry data) PMID:22718908; dpb2-d1 (partial_amino_acid_deletion, Not assayed or wild type, Flow cytometry data) PMID:12925774
- cdc10 (DNA-binding transcription factor, MBF transcription factor complex subunit Cdc10): cdc10-28 (unknown, Not assayed or wild type, Other) PMID:958201; cdc10-V50 (amino_acid_mutation, Not assayed or wild type, Flow cytometry data) PMID:8631306; cdc10-V50 (amino_acid_mutation, Not assayed or wild type, Flow cytometry data) PMID:15297457; 3 more
- cdc13 (G2/M B-type cyclin Cdc13): cdc13+ (wild_type, Knockdown, Flow cytometry data) PMID:17531813
- cdc45 (DNA replication pre-initiation complex subunit Cdc45): sna41-goa1 (unknown, Not assayed or wild type, Flow cytometry data) PMID:21099360
- mip1 (WD repeat-containing protein): mip1-15 (partial_amino_acid_deletion, Knockdown, Flow cytometry data) PMID:10648609
- hsk1 (Dbf4(Dfp1)-dependent protein kinase Hsk1): hsk1-89 (amino_acid_mutation, Not assayed or wild type, Flow cytometry data) PMID:11359920; hsk1-89 (amino_acid_mutation, Not assayed or wild type, Flow cytometry data) PMID:22024164
- dfp1 (Hsk1-Dfp1 kinase complex regulatory subunit Dfp1): dfp1delta::ura4+ (disruption, Null, Flow cytometry data) PMID:10409743
- prp1 (U4/U6-U5 snRNP complex subunit Prp1): prp1-4 (amino_acid_mutation, Not assayed or wild type, Flow cytometry data) PMID:11252721
- cdc22 (ribonucleoside reductase large subunit Cdc22): cdc22-M45 (unknown, Not assayed or wild type, Substance quantification) PMID:6273154
- pgr1 (glutathione reductase Pgr1;glutathione-disulfide reductase Pgr1): pgr1+ (wild_type, Knockdown, Flow cytometry data) PMID:16950927
- mcm5 (MCM DNA helicase complex subunit Mcm5): nda4-108 (amino_acid_mutation, Not assayed or wild type, Flow cytometry data) PMID:15194812
- cig1 (G1/S-specific B-type cyclin Cig1): cig1+ (wild_type, Overexpression, Flow cytometry data) PMID:1829983; cig1-delta101 (partial_amino_acid_deletion, Overexpression, Flow cytometry data) PMID:1829983
- spd1 (ribonucleotide reductase (RNR) inhibitor): spd1+ (wild_type, Overexpression, Flow cytometry data) PMID:8887552
- prp4 (serine/threonine protein kinase Prp4): prp4-K188I (amino_acid_mutation, Overexpression, Flow cytometry data) PMID:11252721
- cdc20 (DNA polymerase epsilon catalytic subunit Cdc20): cdc20-ct1 (amino_acid_mutation, Not assayed or wild type, Flow cytometry data) PMID:22718908; cdc20-AID (fusion_or_chimera, Knockdown, Flow cytometry data) PMID:22718908; cdc20-P7 (unknown, Not assayed or wild type, Flow cytometry data) PMID:9356477; 2 more
- tel2 (TTT co-chaperone complex LRR repeat subunit Tel2): tel2delta (deletion, Flow cytometry data) PMID:17189249
- orc1 (origin recognition complex subunit Orc1): orp1-4 (unknown, Not assayed or wild type, Flow cytometry data) PMID:9392077; orp1-4 (unknown, Not assayed or wild type, gel electrophoresis) PMID:12186947
- fnx1 (vacuolar amino acid transmembrane transporter Fnx1): fnx1+ (wild_type, Overexpression, Flow cytometry data) PMID:9710608
- srw1 (substrate-specific mitotic G1 APC coactivator Srw1/Ste9): srw1+ (wild_type, Overexpression, Flow cytometry data) PMID:9398669
- cdc23 (MCM-associated protein Mcm10): cdc23-S424::TEV (fusion_or_chimera, Not assayed or wild type, Flow cytometry data) PMID:15941470
- hpz1 (zf-PARP type zinc finger protein Hpz1, implicated in DNA repair): hpz1delta (deletion, Flow cytometry data) PMID:22970243
- mcm4 (MCM DNA helicase complex subunit Mcm4): mcm4-tstd (fusion_or_chimera, Knockdown, Flow cytometry data) PMID:12972571; mcm4-tstd (fusion_or_chimera, Not assayed or wild type, Flow cytometry data) PMID:11854402

Further genes annotated to more specific terms (4):
pfs2, sak1, mei2, nap1

Identifier: FYPO:0001430
Synonyms: abnormal mitotic cell cycle arrest with 1C DNA content; abnormal mitotic cell cycle arrest with unreplicated DNA during vegetative growth
Parent terms: is a abnormally arrested mitotic cell cycle progression
Child terms with annotated genes: abnormal cell cycle arrest at mitotic G1/S phase transition (11); inviable after spore germination, without cell division, cell cycle arrest with unreplicated DNA (2)
